# Other dyschromia

Organism: Homo sapiens
Source: Enrichr library PheWeb 2019
Set type: genes mapped to variants associated with a trait
Resource: http://pheweb.sph.umich.edu/

Genes (21):
- GIPC2 (GIPC PDZ domain containing family member 2)
- RPF2 (ribosome production factor 2 homolog)
- SPEN (spen family transcriptional repressor)
- DNAJB4 (DnaJ heat shock protein family (Hsp40) member B4)
- AUTS2 (activator of transcription and developmental regulator AUTS2)
- USP33 (ubiquitin specific peptidase 33)
- GPRC5C (G protein-coupled receptor class C group 5 member C)
- CTD-2215E18.1
- HS3ST3A1 (heparan sulfate-glucosamine 3-sulfotransferase 3A1)
- GTF3C6 (general transcription factor IIIC subunit 6)
- IER5L (immediate early response 5 like)
- RAI14 (retinoic acid induced 14)
- MIGA1 (mitoguardin 1)
- HIBADH (3-hydroxyisobutyrate dehydrogenase)
- FUBP1 (far upstream element binding protein 1)
- NEXN (nexilin F-actin binding protein)
- CACNA1S (calcium voltage-gated channel subunit alpha1 S)
- DLL1 (delta like canonical Notch ligand 1)
- ZZZ3 (zinc finger ZZ-type containing 3)
- PPP2R5C (protein phosphatase 2 regulatory subunit B'gamma)
- CPT1A (carnitine palmitoyltransferase 1A)
